Organism: Homo sapiens
Source: Probes & Drugs

Targets (22):
- LMNA (lamin A/C): biochemical pActivity 5.5
- RARA (retinoic acid receptor alpha): agonist; biochemical pActivity 5.96; cellular pActivity 7.66
- RXRB (retinoid X receptor beta): agonist
- TDP1 (tyrosyl-DNA phosphodiesterase 1): biochemical pActivity 4.65
- RXRA (retinoid X receptor alpha): agonist
- PGR (progesterone receptor): biochemical pActivity 5.38
- BLM (BLM RecQ like helicase): biochemical pActivity 4.55
- GROS: biochemical pActivity 5.48
- RORC (RAR related orphan receptor C): biochemical pActivity 4.45
- GLRA1 (glycine receptor alpha 1): cellular pActivity 5.89
- AR (androgen receptor): biochemical pActivity 5.07
- JUN (Jun proto-oncogene, AP-1 transcription factor subunit): antagonist
- RARG (retinoic acid receptor gamma): agonist; biochemical pActivity 6.89; cellular pActivity 8.52
- NR1I2 (nuclear receptor subfamily 1 group I member 2): biochemical pActivity 4.59
- HSPE1 (heat shock protein family E (Hsp10) member 1): biochemical pActivity 5.64
- RXRG (retinoid X receptor gamma): agonist
- CACNA1C (calcium voltage-gated channel subunit alpha1 C): biochemical pActivity 5.82
- TLR2 (toll like receptor 2): antagonist
- HSPD1 (heat shock protein family D (Hsp60) member 1): biochemical pActivity 5.64
- RARB (retinoic acid receptor beta): agonist; biochemical pActivity 7.47; cellular pActivity 8.7
- GROL: biochemical pActivity 5.48
- GOT1 (glutamic-oxaloacetic transaminase 1): inhibitor; cellular pActivity 4.66

Compound: ADAPALENE
